GO term: protein-disulfide reductase activity
Species: Schizosaccharomyces pombe
Database: Gene Ontology annotations
Description: Catalysis of the reaction: a protein with reduced sulfide groups = a protein with oxidized disulfide bonds.
Identifier: GO:0015035
Synonyms: peptide disulfide oxidoreductase activity; peptide disulphide oxidoreductase activity; protein disulfide oxidoreductase activity; protein disulfide-oxidoreductase activity; protein disulphide oxidoreductase activity
Parent terms: is a disulfide oxidoreductase activity; is a catalytic activity, acting on a protein
Child terms with annotated genes: flavin-dependent sulfhydryl oxidase activity (4); protein-disulfide reductase [NAD(P)H] activity (2)
Aspect: molecular function
Evidence codes: EXP inferred from experiment; IBA biological aspect of ancestor; IDA direct assay; IEA electronic annotation; IGI genetic interaction; IMP mutant phenotype; ISO sequence orthology

Genes annotated directly (11):
- pdi2 (ER protein disulfide isomerase Pdi2): enables, IMP PMID:16850188
- pdi4 (protein disulfide isomerase): enables, IBA
- trx1 (thioredoxin Trx1): enables, IMP PMID:11267679; IDA PMID:17409354; IGI with trx2 (has input gpx1) PMID:18162174; EXP (has input pap1) PMID:22245228; 11 more
- mia40 (disulfide relay system thiol oxidase subunit Mia40): enables, IEA; ISO (has input tim8; occurs in mitochondrial intermembrane space; part of protein folding); ISO (has input tim13; occurs in mitochondrial intermembrane space; part of protein folding); ISO (has input tim10; occurs in mitochondrial intermembrane space; part of protein folding); 3 more
- ero12 (ER protein folding oxidoreductin Ero1b): enables, IGI with UniProtKB:Q03103 PMID:15449306; IEA; IBA
- ero11 (ER oxidoreductin Ero1a): enables, IEA; IBA
- trx2 (thioredoxin Trx2): enables, IMP PMID:12020831; IGI with trx1 (has input gpx1) PMID:18162174; IBA
- txl1 (thioredoxin-1-like protein Txl1): enables, IDA PMID:17476701; IDA (part of proteasome-mediated ubiquitin-dependent protein catabolic process) PMID:21091378; IMP (has input pap1; part of negative regulation of transcription by RNA polymerase II) PMID:24268782; IBA
- tpx1 (thioredoxin peroxidase Tpx1): enables, EXP (has input sty1) PMID:37572670
- mpd1 (thioredoxin family protein): enables, ISO
- pdi1 (protein disulfide isomerase): enables, ISO

Further genes annotated to more specific terms (4):
- erv1 (sulfhydryl oxidase)
- erv2 (sulfhydryl oxidase)
- SPOM_SPBC21C3.12C (thioredoxin domain-containing protein)
- trr1 (thioredoxin reductase Trr1)
